MP_DECREASED_LARGE_INTESTINE_LENGTH
Mus musculus, MSigDB 2026.2.Mm, Mammalian Phenotype Ontology

reduced length of the portion of the digestive tube extending from the ileocecal valve to the anus, consisting of the cecum, colon, rectum and anal canal

Exact source: MP:0013960

Members (24):
- Map3k8 (mitogen-activated protein kinase kinase kinase 8)
- Tlr5 (toll-like receptor 5)
- Nlrp6 (NLR family, pyrin domain containing 6)
- Tmem258 (transmembrane protein 258)
- Enpp3 (ectonucleotide pyrophosphatase/phosphodiesterase 3)
- Fgf10 (fibroblast growth factor 10)
- Fem1a (fem 1 homolog a)
- Rasa1 (RAS p21 protein activator 1)
- Wnt5a (WNT family member 5A)
- Rnf20 (ring finger protein 20)
- Slc44a4 (solute carrier family 44, member 4)
- Adamts18 (ADAM metallopeptidase with thrombospondin type 1 motif 18)
- Arhgap17 (Rho GTPase activating protein 17)
- Mir139 (microRNA 139)
- Gpr35 (G protein-coupled receptor 35)
- Tmem132a (transmembrane protein 132A)
- Muc2 (mucin 2)
- Fam3d (FAM3 metabolism regulating signaling molecule D)
- Fndc4 (fibronectin type III domain containing 4)
- Il19 (interleukin 19)
- B3gnt6 (UDP-GlcNAc:betaGal beta-1,3-N-acetylglucosaminyltransferase 6)
- Gatm (glycine amidinotransferase (L-arginine:glycine amidinotransferase))
- Adamdec1 (ADAM-like, decysin 1)
- Ace2 (angiotensin converting enzyme 2)
